# ZNF335 (zinc finger protein 335)

Organism: Homo sapiens
Source: ChEA3 tissue library, circulatory
Content: genes co-expressed with the factor in samples of this tissue

Co-expressed genes (300):
ARHGAP39, CLUH, ZNF408, GET4, OGFR, SNAPC4, DHX34, PLEKHM2, ZNF598, KPTN, NOC4L, SLC66A1, LRRC14, AXIN1, ZNF777, UBE2J2, PRICKLE3, ATXN7L2, PRR22, BRPF1, AP5Z1, MRPL38, DDX28, TSNARE1, E4F1,
PHC2, TRMT61A, HOXB9, ZNF696, CAPN15, CCDC137, SPOUT1, MYBBP1A, DDX51, ZNF316, FBXO17, RNF126, ZNF787, ZC3H3, C1orf159, PPAN-P2RY11, MIIP, FBXL6, DDN, CLASRP, RPUSD1, PISD, ZNF707, C19orf47, HGS,
SNX8, GFER, PPP1R16A, SIRT7, ADRM1, DUS1L, XAB2, TMEM86B, ZNF628, AOC2, SPATA2L, DHX30, VPS4A, AMH, CEP131, GPATCH3, DECR2, CACTIN, DOHH, ARTN, DHX37, ATG4B, RCE1, RELB, RNPS1,
NOC2L, RP11-250H24.2, POLRMT, ADCK5, DNAJC11, STRN4, YDJC, CXXC1, NSMF, ZBTB48, BOP1, MRGBP, SMYD5, FPGS, KATNB1, STK11IP, KLF16, BRAT1, GMEB2, CCDC17, ZGPAT, SGTA, TMEM222, ZNF296, FRS3,
SUPT5H, DDX54, INTS11, RAPGEFL1, RRP1, TRIP10, ZNF837, TRAF4, VARS2, EDC4, PUS1, SART1, RBM38, PEX14, ENKD1, CTDP1, CRTC2, GUCA1B, FAM110A, ASPSCR1, EPHA2, MCAT, TRAP1, RHBDD2, DPH2,
TRIM26, EMC9, LRWD1, UCKL1, ELMO3, GPKOW, DND1, SLC25A39, ATAD3A, TAF6L, ELFN2, AC068134.10, PSCA, MRPS2, GNG3, SOX15, LRSAM1, NRF1, MRPL4, ADPRS, C19orf48P, GNB1L, DPH1, C1QTNF12, ZNF205,
POLR2E, ARHGAP33, KLHL17, BCL2L1, UCK1, DNTTIP1, ATAD3B, CCDC22, PDCD2L, ATG2A, SNORC, CYREN, RRP9, TBC1D25, LRFN4, ADAT3, ESS2, TNK1, RNF31, CFAP410, SMG5, MBD1, TMCO4, PPCDC, COL11A2,
ENDOU, RHBDD3, PUF60, FRMD8, SIRT6, RBM42, SLC4A2, APC2, NDOR1, GNRH2, BSG, ACD, CYC1, LPAR2, KCTD13, SLX9, PES1, THAP4, RNF166, SLC16A5, GPN2, RANGAP1, NELFB, TELO2, UNC93B1,
ASIC3, ASB6, WRAP73, TMEM11, BRMS1, GRK6, PEX10, IRAK1, MTG2, KLHDC4, PELP1, PAQR6, SCRIB, ELAC2, DNAJB12, ZDHHC18, EBI3, CHMP1A, CIZ1, TSEN54, ZSCAN21, TPRN, VARS1, PRKRIP1, WDR45B,
CYP27B1, FAM229A, AMIGO3, EMC6, ARMC7, NOP2, F12, DEF8, RBCK1, TENT5B, RELA, ZNF653, EXOC3, FAM209A, AGRN, NFKBIB, ZNF512B, KTI12, DUS3L, TRIM11, WASH7P, GRIN2C, NADK, LRFN1, RHOT2,
CTU2, FSD1, ZNF574, GNMT, DNAAF3, CNPPD1, PDRG1, SCO2, TEAD4, RAB40C, SLC9A5, U2AF2, SDF2L1, TTC9B, MED16, LTB4R2, ARMC5, WDR18, CNIH2, TMUB1, GALR2, PFN1, PDF, NPHP4, HSPBP1,
RP11-475I24.9, ZNF282, R3HDM4, ENDOG, PRPF6, GPRIN1, SLC52A2, BRD9, MYG1, MRPL28, TMIE, TRIM28, POMT2, NLGN3, ABHD16B, FZR1, DGKZ, XRCC3, NRG2, C1orf35, PTGES2, SLC25A10, GRWD1, PEMT, SPSB2
